developmental and epileptic encephalopathy, 41
Homo sapiens, GenCC gene-disease validity submissions

Identifier: MONDO:0014916

Genes (1):
- SLC1A2 (solute carrier family 1 member 2): moderate (autosomal recessive, Ambry Genetics); definitive (autosomal dominant, ClinGen) PMID:1465194 PMID:9180080; strong (autosomal dominant, Labcorp Genetics (formerly Invitae)) PMID:16520390 PMID:22728822; limited (autosomal recessive, Labcorp Genetics (formerly Invitae)) PMID:28915517; 2 more
